immunodeficiency 133
Homo sapiens, Alliance of Genome Resources disease annotations

A primary immunodeficiency disease that is characterized immunodeficiency manifest as combined immunodeficiency (CID) or common variable immunodeficiency (CVID) and features of ectodermal dysplasia, notably dysmorphic conical incisors and sparse hair, and that has material basis in heterozygous mutation in the ITPR3 gene on chromosome 6p21.

Identifier: DOID:0061096
Synonyms: IMD133; Immunodeficiency 133 with autoimmunity and autoinflammation; immunodeficiency 133 with ectodermal dysplasia with or without peripheral neuropathy
Parent terms: is a autosomal dominant disease; is a primary immunodeficiency disease
Evidence codes: IAGP association of genotype and phenotype

Associated genes (1):
- ITPR3 (inositol 1,4,5-trisphosphate receptor type 3): implicated, IAGP
